N-methyl-2-(pyridin-3-yloxy)ethanamine
Homo sapiens, Probes & Drugs

Targets (11):
- CHRNA10 (cholinergic receptor nicotinic alpha 10 subunit): biochemical pActivity 7.77
- CHRNA2 (cholinergic receptor nicotinic alpha 2 subunit): biochemical pActivity 7.77
- CHRNA3 (cholinergic receptor nicotinic alpha 3 subunit): biochemical pActivity 7.77
- CHRNA4 (cholinergic receptor nicotinic alpha 4 subunit): biochemical pActivity 7.77
- CHRNA5 (cholinergic receptor nicotinic alpha 5 subunit): biochemical pActivity 7.77
- CHRNA6 (cholinergic receptor nicotinic alpha 6 subunit): biochemical pActivity 7.77
- CHRNA7 (cholinergic receptor nicotinic alpha 7 subunit): biochemical pActivity 7.77
- CHRNA9 (cholinergic receptor nicotinic alpha 9 subunit): biochemical pActivity 7.77
- CHRNB2 (cholinergic receptor nicotinic beta 2 subunit): biochemical pActivity 7.77
- CHRNB3 (cholinergic receptor nicotinic beta 3 subunit): biochemical pActivity 7.77
- CHRNB4 (cholinergic receptor nicotinic beta 4 subunit): biochemical pActivity 7.77
